Organism: Homo sapiens
Source: miEAA, NPInter mature

microRNAs (4):
hsa-miR-382-5p hsa-miR-495-3p hsa-miR-5688 hsa-miR-379-3p

microRNA set: NONHSAG010989
